FGFR4 (fibroblast growth factor receptor 4)
Homo sapiens, KEA3, BioGRID 2021 library

Content: binding partners from BioGRID

Interacting proteins (88):
- ABCB5 (ATP binding cassette subfamily B member 5)
- AKT1 (AKT serine/threonine kinase 1)
- ANGPTL4 (angiopoietin like 4)
- ARAF (A-Raf proto-oncogene, serine/threonine kinase)
- ARNT (aryl hydrocarbon receptor nuclear translocator)
- BECN1 (beclin 1)
- BLID (BH3-like motif containing, cell death inducer)
- CASC3 (CASC3 exon junction complex subunit)
- CBLC (Cbl proto-oncogene C)
- CCND2 (cyclin D2)
- CCNE1 (cyclin E1)
- CD44 (CD44 molecule (IN blood group))
- CDC50B (cell division cycle 50 P4-ATPase accessory subunit B)
- CDK4 (cyclin dependent kinase 4)
- CDK6 (cyclin dependent kinase 6)
- CDK9 (cyclin dependent kinase 9)
- CDKN2A (cyclin dependent kinase inhibitor 2A)
- CDKN2B (cyclin dependent kinase inhibitor 2B)
- CDKN2C (cyclin dependent kinase inhibitor 2C)
- DIRAS3 (DIRAS family GTPase 3)
- EPHA2 (EPH receptor A2)
- EPHA4 (EPH receptor A4)
- EPSTI1 (epithelial stromal interaction 1)
- ERBB2 (erb-b2 receptor tyrosine kinase 2)
- ERRFI1 (ERBB receptor feedback inhibitor 1)
- FCGRT (Fc gamma receptor and transporter)
- FGF1 (fibroblast growth factor 1)
- FGF19 (fibroblast growth factor 19)
- FGF5 (fibroblast growth factor 5)
- FGFR4 (fibroblast growth factor receptor 4)
- FZR1 (fizzy and cell division cycle 20 related 1)
- GLCE (glucuronic acid epimerase)
- GLIS2 (GLIS family zinc finger 2)
- GRM1 (glutamate metabotropic receptor 1)
- HEXIM1 (HEXIM P-TEFb complex subunit 1)
- HGF (hepatocyte growth factor)
- HIF1A (hypoxia inducible factor 1 subunit alpha)
- IGF1R (insulin like growth factor 1 receptor)
- IL22RA1 (interleukin 22 receptor subunit alpha 1)
- KDELR2 (KDEL endoplasmic reticulum protein retention receptor 2)
- KLB (klotho beta)
- LARP7 (La ribonucleoprotein 7, transcriptional regulator)
- LATS2 (large tumor suppressor kinase 2)
- LRATD2 (LRAT domain containing 2)
- LRRIQ1 (leucine rich repeats and IQ motif containing 1)
- MAP2K3 (mitogen-activated protein kinase kinase 3)
- MAP2K5 (mitogen-activated protein kinase kinase 5)
- MAP2K6 (mitogen-activated protein kinase kinase 6)
- MAP3K5 (mitogen-activated protein kinase kinase kinase 5)
- MAPK14 (mitogen-activated protein kinase 14)
- MDM4 (MDM4 regulator of p53)
- MET (MET proto-oncogene, receptor tyrosine kinase)
- MRAP2 (melanocortin 2 receptor accessory protein 2)
- MSH2 (mutS homolog 2)
- MTA3 (metastasis associated 1 family member 3)
- MYC (MYC proto-oncogene, bHLH transcription factor)
- NF2 (NF2, moesin-ezrin-radixin like (MERLIN) tumor suppressor)
- NSD3 (nuclear receptor binding SET domain protein 3)
- OSGIN1 (oxidative stress induced growth inhibitor 1)
- P2RY6 (pyrimidinergic receptor P2Y6)
- PDGFRA (platelet derived growth factor receptor alpha)
- PDLIM2 (PDZ and LIM domain 2)
- PIK3R1 (phosphoinositide-3-kinase regulatory subunit 1)
- PPP3CA (protein phosphatase 3 catalytic subunit alpha)
- PSMC3IP (PSMC3 interacting protein)
- PTPN11 (protein tyrosine phosphatase non-receptor type 11)
- PTPN12 (protein tyrosine phosphatase non-receptor type 12)
- PTPN6 (protein tyrosine phosphatase non-receptor type 6)
- PTPRR (protein tyrosine phosphatase receptor type R)
- RAF1 (Raf-1 proto-oncogene, serine/threonine kinase)
- RASL10B (RAS like family 10 member B)
- RASSF1 (Ras association domain family member 1)
- RNF20 (ring finger protein 20)
- ROS1 (ROS proto-oncogene 1, receptor tyrosine kinase)
- SCGB2A2 (secretoglobin family 2A member 2)
- SCGB3A1 (secretoglobin family 3A member 1)
- SLC39A5 (solute carrier family 39 member 5)
- SRC (SRC proto-oncogene, non-receptor tyrosine kinase)
- STK11 (serine/threonine kinase 11)
- TEAD2 (TEA domain transcription factor 2)
- TERT (telomerase reverse transcriptase)
- THRSP (thyroid hormone responsive)
- TMX1 (thioredoxin related transmembrane protein 1)
- TNFRSF10A (TNF receptor superfamily member 10a)
- TP53 (tumor protein p53)
- TSC1 (TSC complex subunit 1)
- TTYH2 (tweety family member 2)
- WIF1 (Wnt inhibitory factor 1)
